acyl-CoA metabolic process
Homo sapiens, miEAA, miRPathDB GO Biological process mature

microRNAs (2):
hsa-miR-10b-5p, hsa-miR-191-5p
